GO term: protein localization to ciliary membrane
Species: Canis lupus familiaris
Database: Gene Ontology annotations
Description: A process in which a protein is transported to, or maintained in, a location within a ciliary membrane.
Identifier: GO:1903441
Synonyms: protein localisation in ciliary membrane; protein localisation to ciliary membrane; protein localization in ciliary membrane
Parent terms: is a protein localization to cilium; is a protein localization to membrane; is a protein localization to cell periphery
Child terms with annotated genes: receptor localization to non-motile cilium (2)
Aspect: biological process
Evidence codes: IEA electronic annotation

Genes annotated directly: involved in, IEA (8):
EXOC7, RABEP1, EXOC4, WDR19, IFT20, ARL3, TRIP11, GGA1

Further genes annotated to more specific terms (2):
ARL13B BBIP1
